# dilated cardiomyopathy 1Z

Organism: Homo sapiens
Source: Alliance of Genome Resources disease annotations
Evidence codes: IAGP association of genotype and phenotype

A dilated cardiomyopathy that has material basis in mutation in the TNNC1 gene on chromosome 3p.

Associated genes (1):
- TNNC1 (troponin C1, slow skeletal and cardiac type): implicated, IAGP

Identifier: DOID:0110434
Synonyms: CMD1Z
Parent terms: is a monogenic disease; is a dilated cardiomyopathy
